Disease: intermediate collagen VI-related muscular dystrophy
Species: Homo sapiens
Database: GenCC gene-disease validity submissions
Identifier: MONDO:0958353

Genes (3):
- COL6A1 (collagen type VI alpha 1 chain): supportive (autosomal dominant, Orphanet) PMID:21496625
- COL6A2 (collagen type VI alpha 2 chain): supportive (autosomal dominant, Orphanet) PMID:20301676
- COL6A3 (collagen type VI alpha 3 chain): supportive (autosomal dominant, Orphanet) PMID:24271325
